# cardiac muscle

Organism: Mus musculus
Source: TISSUES (Jensen lab), knowledge channel; confidence from 1 to 5
Aspect: BrendaTissueOBO

The principal muscle tissue of the vertebrate heart made up of striated fibers that appear to be separated from each other under the electron microscope but that function in long-term rhythmic contraction as if in protoplasmic continuity.

Genes annotated directly: confidence 4, UniProtKB-RC (4):
- Mybpc3 (myosin binding protein C, cardiac)
- Trim54 (tripartite motif-containing 54)
- Asph (aspartate-beta-hydroxylase)
- Xirp1 (xin actin-binding repeat containing 1)

Identifier: BTO:0000199
Parent terms: is a muscle; part of heart; part of vertebrate muscular system
